Organism: Homo sapiens
Source: Harmonizome dataset DISEASES Text-mining Gene-Disease Association Evidence Scores
Set type: disease
Association: gene-disease associations from automated text-mining of biomedical literature
Measurement: association by text-mining

Genes (15):
- SLITRK1 (SLIT and NTRK like family member 1)
- DLGAP3 (DLG associated protein 3)
- HOXB8 (homeobox B8)
- CLNK (cytokine dependent hematopoietic cell linker)
- ABCB6 (ATP binding cassette subfamily B member 6 (LAN blood group))
- VPS13A (vacuolar protein sorting 13 homolog A)
- GAMT (guanidinoacetate N-methyltransferase)
- MAOA (monoamine oxidase A)
- OXTR (oxytocin receptor)
- PPIG (peptidylprolyl isomerase G)
- DRD4 (dopamine receptor D4)
- CYP2C19 (cytochrome P450 family 2 subfamily C member 19)
- CYP1A2 (cytochrome P450 family 1 subfamily A member 2)
- SLC6A4 (solute carrier family 6 member 4)
- MS4A2 (membrane spanning 4-domains A2)

Gene list: trichotillomania
An impulse control disorder that involves the uncontrollable plucking of ones hair. (Human Disease Ontology, DOID_0050587)
